Organism: Homo sapiens
Source: miEAA, miRWalk GO mature

microRNAs (5):
hsa-miR-124-3p hsa-miR-181a-5p hsa-miR-186-5p hsa-miR-30b-5p hsa-miR-1-3p

microRNA set: GO0031821 g protein coupled serotonin receptor binding
